# BCHE (butyrylcholinesterase) (part 2 of 2)

Organism: Homo sapiens
Source: GTRD 20.06
Method: at least one ChIP-seq meta-cluster of the factor in the promoter, -1000 to +100 bp from the transcription start site

Bound genes, continued:
NECAB3, DPY19L3, C21orf91, FBXO45, METTL23, ROBO1, NENFP3, ENSG00000262304, BMI1, SLC2A5, ZNF12, ENSG00000260285, GFPT2, SPEG, CALML5, AC104532.2, AC068898.2, ANKRD36BP2, INTS11, ADCY1, TTC39C, ALDH3B2, ENSG00000214973, PEAK3, ATXN8OS,
SLC25A6, CRABP1, SACS-AS1, DLG1, ENSG00000268186, LNCTAM34A, ENSG00000225981, CACNB4, NMRAL1, SQOR, AC079305.1, TRIP10, ACOT9, RPL8P5, FAM86DP, UCN2, CENPT, CHSY3, LINC02418, TNFRSF10B, MIR6765, CLPTM1L, SGK2, TGM6, SLC4A8-AS1,
AL161793.1, ZSCAN10, ENO3, ENSG00000282870, MBD1, ANXA2, TOP3B, RAX, AFF1, EHBP1L1, ACOX3, SLC5A5, PTBP1, HCCS-DT, NFE2L1, MAP3K20-AS1, TBCB, LAMP3, ENSG00000230061, GREB1L, MIR4515, AKAP5, LGR5, PPP2CA, SMG1P3,
AC139149.1, MIR4292, SDR39U1, GSDME, FSCN1, NDOR1, TEP1, LHX1, LINC-PINT, RBM28, ENSG00000262583, ENSG00000277112, GNAO1-DT, REEP6, MIR210HG, DAGLA, CTNS, QTGAL, CCDC6, NEU2, DMRT2, PSD, IGHG4, CTU2, SPSB1,
SLX4, SEC13, ENSG00000279611, CATSPERQ, HOXB6, SPON1, PRC1, ZBTB42, LOC124903398, PLXND1, LOC100287243, TRIM26, SPTLC1, TEAD4, MIR3195, FRG1CP, LINC00163, TTC38, GKAP1, RFXANK, ENSG00000277142, WNT9A, EIF1AD, LOC100130587, RAC2,
ZCWPW1, ENSG00000229020, ARHGDIA, CCR7, ENSG00000267532, PEX26, PTEN, HMOX2, SFSWAP, ENSG00000259581, AGTRAP, CPSF1, DLG4, GRIP2, TPGS1, ENSG00000283411, RALGAPA2, LINC03008, ENSG00000233684, IGHG1, KRT8P35, RNPS1, ENSG00000259341, SLC25A45, CORO7,
CYFIP1, PLIN4, BLOC1S6, ENSG00000231668, RNA5SP528, E4F1, LOC101928053, SUSD4, ENSG00000255568, CU104787.1, AP001972.4, ENSG00000281657, RNASET2, RNU1-114P, AC130371.2, CDC42EP4, TBX15, CCDC85C, CEP295NL, STXBP2, ZNF696, OVOL1-AS1, ENSG00000269403, FNDC5, RUVBL2,
SND1, MIR1227, RASAL2, IPO4, MIR7155, AC069285.2, ENSG00000267598, RPS6KA5, PRDM16-DT, ENSG00000249319, TF, KIT, SDHAP1, TESC, GBP2, GUCA2A, LOC107986494, AL353150.1, KMT2D, NIFK-AS1, PDE3A, PPP2R5C, LIG4, MAU2, MIR4500HG,
NMT1, PTRH1, SPO11, AC092687.2, RNF4, C12orf57, ACD, KCTD17, OXTR, UPB1, IFT22, SETD1B, SEMA6C, GRIA4, CTDP1, LOC105371824, RASGRP3, CLSTN3, SLC22A5, MIA2-AS1, FTH1, TDP1, AC023300.1, ENSG00000279380, SNHG16,
ENSG00000272897, ACAT2, DNAJC17, CLMP, ZNF7, AL118522.1, CRB2, PPID, ENSG00000257935, MSH5, PKP3, CAST, AC018529.1, HDGF, PPP4R3A, GIT1, IDS, ZNF575, SSU72-AS1, CTTNBP2, TNS1, PEF1, DIP2C, ENSG00000271581, CHEK1,
ANKRA2, ENSG00000252888, ENSG00000232098, COL9A3, ENSG00000205534, ZNF792, ENPP7, SMIM29, ERF, NDRG4, RCBTB1, RHOT2, PLEKHA7, ENTPD1-AS1, SS18L1, RUSF1, ENSG00000267662, SNORD12C, TARID, TAFAZZIN, CARMIL3, SBNO1-AS1, RIOX1, GPR137, MRPL55,
MTFR1L, DNAJC5, KAT7, SKP2, STUB1, AP3D1, CZIB, CBX6, ENSG00000240265, SECISBP2, CCNYL1, PIK3CA, GAS2L1, GREB1, FAM117A, ATCAY, MYH14, CFAP36, TPRG1L, CAAP1, EDARADD, SNRPD2, TNNT2, NCOR2, PDXDC2P,
NOTCH1, RNA5S6, MAN1A1, AL021707.5, TMBIM6, MAN2C1, POU2F2, ENSG00000283686, UNC13D, RCAN3, ENSG00000253720, PBX4, ENSG00000233733, ENSG00000266969, EVL, YIPF2, ENSG00000213645, SCLY, ENSG00000229299, SOCS7, PYROXD2, RPL15, LINC02232, TRDMT1, ZNF57,
AL357033.3, ZNF837, H2AP, CACHD1, ENSG00000229435, PHC2, IGHD1-7, ALOX12, UTP15, SLC27A3, LINC02166, ANKRD24, AC026803.2, ENSG00000265041, THBD, DNAJA1, GOLGA8B, RRP1B, PET117, SEMA4B, CHTF18, ENSG00000219807, ENSG00000272135, PLLP, PAIP1,
MSRB1, ENSG00000235290, S1PR4, PRTN3, ENSG00000239332, PLEKHJ1, ENSG00000278922, UBALD1, DENND3, CLIP3, FBXW11, HLA-B, ANKS1B, ALDOA, MIAT, ENSG00000257060, HYAL2, ENSG00000245281, MPRIP, IFT172, LOC105375303, DRC4, MIR6126, ENSG00000264662, RAB8A,
PHKA2, KCTD6, ENSG00000227671, BAALC, MED31, P2RY6, TNFRSF14, YBEY, AC114488.3, KAT2A, ENSG00000267002, FLNB, ENSG00000258982, MRPL57, KIF3AP1, KIF1C, STARD6, LENEP, TRADD, GTF2IRD1, ENSG00000256077, ENSG00000236658, ENSG00000245904, LDHB, KRT37,
HPCAL1, STK11, ENSG00000232057, GALNS, RAPGEF5, SCAPER, SELPLG, OR2W3, AC009560.1, PSRC1, HIF1A, ENSG00000280302, ESPNL, SLC7A6OS, MIR6891, CCDC106, ENSG00000277269, AC011497.1, ANKRD30B, OPLAH, USP33, KCTD1, DDN-AS1, AL049796.1, NFS1,
AP003031.1, GTF3C1, INCA1, ENSG00000231654, CARD10, SPMAP2, LOC124905134, VIPR1, ENSG00000270532, LOC105370047, BICD2, ENSG00000256030, PHYKPL, KCNK13, TPST1, ARHGEF33, TIE1, ARRB1, SH3PXD2B, JMJD7, RPS25, AP001266.2, MIR6880, TCF3, CYRIB,
CDK9, HDAC3, TRIM8, OPRL1, ENSG00000279504, CLCN2, GRIN2C, NHERF2, RAB26, TCERG1L, TLE6, ARTN, RHBDF2, AC116036.2, XRCC2, NKPD1, GPR17, BRD3, EIF1AX, PPP1R12C, PIK3CA-DT, NPTX1, PAK4, JAK3, NUP58,
SSBP4, FBP1, CACUL1, CD164L2, DUSP18, MTHFD2P7, TTC12, KRT18P63, HDLBP, ZNF677, PHLDB1, CMTR1, FHDC1, CAMK2N1, ENSG00000267129, IER2, AC010525.1, AC110769.2, ARFRP1, LOC107984918, B4GALT7, CASK, FOXL2NB, DNAI2, MINK1,
MAP2K7, IQGAP2, AC006299.1, PLK5, ENSG00000184414, HSF4, ENSG00000278531, SLFN13, TRIM47, MCRIP1, TADA2B, LINC03234, PDGFRB, TAX1BP3, NKIRAS1, UBA7, LYNX1, TRBJ2-7, IRF7, ENSG00000260526, ENDOV, PDP1, TSPEAR, LOC105376892, CPNE1,
LINC00327, LINC01460, TTC16, PCOLCE, PACSIN1, GSTP1, ENSG00000227492, FARSA, ZNF713, LEFTY2, ADCY4, ANG, NUP54, ADAMTS18, SARDH, GRK3-AS1, C10orf88B, SLC6A2, PANK4, CORT, CZIB-DT, CGN, AP001029.1, IL4R, CAMK2G,
MIR3123, PDGFB, CC2D1A, ZGPAT, ENSG00000279813, MYBPC2, MCM3AP, CORO1B, PRSS27, KHDC1-AS1, GSE1, ATP9B, POLR2G, AC018552.2, NCOA2, C9orf43, AMT, AC009065.7, DPM1, TOX2, SYTL1, AP5Z1, ENSG00000283590, RTBDN, SRSF9,
ENSG00000258271, MRPL37, ADGRF3, NXN, PDXDC1, CIROZ, RPUSD2, ENSG00000250398, MRGPRG, GCGR, SLC25A18P1, LMF1, ENSG00000273137, PIK3CD, NOL4, KSR1, ENSG00000280231, AC002347.1, STK25, METRN, ABR, STAM2, RPL8, RARRES1, FBXL20,
ARHGEF17, SHANK1, TNS3, KRTAP5-5, TRAM1, SUPT16H, GATA6, EXOSC6, TTLL11, PRKAG3, REXO5, PLCH2, ATP6V0D1-DT, LCN9, COL6A2, Z97200.1, FAM3A, ABCB9, SVIP, ENSG00000265897, AC087273.1, ENSG00000215158, SHMT1, TRAPPC14, MIR4453HG,
TRIR, AC019118.2, ENSG00000251405, IGFALS, AP002433.1, LINC01210, XAB2, PPP1R14B, MUC5B, UBN1, GSR, CFAP74, ALDH3B1, ENSG00000257199, TMEM63A, TMEM163, HSD11B1L, ENSG00000244300, EXPH5, PLCD1, LINC01089, MED29, ENSG00000267278, PTPMT1, GRIN2A,
PGLS, ENSG00000261595, RALGPS2, FAM86B3P, SCNN1A, RBBP8NL, CYP26C1, CRACDL, ENSG00000219507, LRTM2, CD276, IQANK1, LINC01738, NHLRC4, WNT7B, PIDD1, MCAT, C2, EVPL, RPS2P40, AC127024.2, ENSG00000280326, GRIN2B, LRRC43, PSMD11,
C9orf85, COG6, CCR8, PMEL, NUP188, LEPROTL1, MIA2, LZTR1, UBAC1, TDRD7, STAT5A, ENSG00000231743, PITPNM1, PASK, MCEE, TMEM120A, STX16-NPEPL1, LOC100288172, ENSG00000258881, LILRA2, RBMXL3, TIPARP, MIOS, FKBP4, TPRN,
DNAJB8-AS1, MGAT2, DYNLL2-DT, CRMP1, FBXO34-AS1, TMEM25, ABHD18, METRNL, GPR137C, MAP3K6, GGPS1, AC007292.3, ANKS3, TFDP1, ACTN4, ENSG00000223749, EVI5L, BAHCC1, ENSG00000248999, ENSG00000250100, TP53INP1, CTDSP2, KRABD3, SATB2, USF1,
PLA2G4E, RAB33B, PGBD5, NIPAL4, TET2, TEDC2-AS1, EOLA1-DT, LTK, MIR9-3HG, SMG9, TRIM39, ID2-AS1, SMAD2, TLL1, NKAIN1, NME2, ENSG00000279257, ENSG00000256407, KMT5B, CTRC, IFT54, QPRT, MAP7-AS1, ABHD5, SNX18,
BEST2, CYP4F33P, LOC101927798, KDM7A, BRICD5, LINC01015, ENSG00000176043, NAPA, VAC14, ZNF695, QRFPR, RNU7-43P, TPRA1, GTF2H5, TSEN34, THAP4, SUOX, ITGB5, MIR4740, RPL36AL, ENSG00000272692, MLLT1, ANKRD11, HNRNPC, GPS1,
SLC30A7, C17orf100, TCL1A, SERHL, CBX3, LRRC8C, ARHGAP39, DYNC2I2, COL6A4P1, ENSG00000220734, ANGPTL8, BRD10, ZBTB1, CCT6B, GRM4, ENSG00000261420, RBM15B, EPHA4, ENSG00000253552, AC020558.2, ZNF106, HSPA4, NPC2, ENSG00000259826, DNAH17,
DCST2, RAPGEFL1, CD151, ITGB7, PPP1R37, PMS2CL, AL132655.2, GPR176-DT, ULK3, ABCB6, AP003900.1, CCDC157, MGAT4B, SLC41A3-AS1, ZNF771, RN7SKP80, LRRC20, SYT8, AL669970.2, ENSG00000233487, PDGFA, ANKRD33B, PAOX, TANGO2, PLXNA4,
RIMOC1, NPAS1, ITIH3, B4GAT1-DT, PEPD, PTOV1, RNU1-5P, RGMA, KIAA1614, AC008897.2, LSM5, AC087393.2, LINC02465, SSR1, AC015802.4, SNX22, SF3A1, ASL, NAPRT, ENSG00000260778, TMC8, ENSG00000224948, LOC100288123, AP3M1, ENSG00000254553,
CATIP, SLC7A10, RPL27, CREB3L2, ENSG00000227540, ADAM28, MAN2A1, CPD, ENSG00000249141, ADORA2A, ZNF266, ENSG00000258186, PPP2R3B, DOK3, DDX23, GPR35, TRAPPC4, WRAP53, FRMD1, ZNF558, RNU6-1238P, CYP4F3, IFT20, CELF2, MIR4664,
CYP27B1, WDR18, SHISA2, TMX3, ACSBG1, CC2D1B, FAM229A, FBRS, TMC4, ENSG00000197214, BLM, VTI1B, ENSG00000279121, D2HGDH, MIR182, MIR129-2, TAS1R3, ATP8B3, MYBL1, WFS1, DBH, SACK1D, ILDR1, ENSG00000234043, SLMAP,
FAAP100, STKLD1, MYORG, CLDND2, FGFRL1, FGF14-IT1, AP001021.2, AMER3, ENSG00000279700, ENSG00000178882, CCDC169-SOHLH2, ARMC5, OR4C14P, MIR3678, GTF2E1, ADNP2, PLXNC1, HHIPL1, NBPF1, TBL3, FKBP3, DYNLT5, AL355803.1, AKAP2, ENSG00000272933,
ANKS1A, SNAI3-AS1, ANO3, NAP1L6P, REXO1, ANKRD28, SH2B1, SHISA5, AL365255.1, RNU1-98P, ENSG00000274740, AC116348.3, AL139349.1, JMJD7-PLA2G4B, RAD9A, AC087289.5, VIM-AS1, MLPH, AC051649.1, TIAM1-AS1, TOR1B, CDK18, PLCL2, TRMT44, ENSG00000279725,
SLC6A12, MIR191, UMODL1, TNFRSF19, H1-10, GPR4, LINC01639, CLDN5, ENSG00000226981, TPM4, ENSG00000235563, LOC105369147, CYP46A1, ALOX12P2, ENSG00000268784, ENSG00000233483, TRPM2, AC018766.1, SPSB3, EPOR, CFAP65-AS1, YY1, TLE2, FCGRT, DND1,
KCNK4, RNA5SP377, FGF6, RORC, C16orf95-DT, AC135012.1, ENSG00000248587, ENSG00000242686, APP, PHF12, LINC00973, RHBDD2, ENSG00000258285, PTK2, RMND5B, NUP62, ATG2A, CPSF4, PRDX6, GPR132, DDIT4, UNG, RFC2, MED17, PHAX,
ZDHHC8BP, RPS2P33, SCRIB, ENSG00000232633, PTPA, RTEL1P1, SPATS1, LOC105371574, AC078852.1, TMPRSS9, TSPOAP1, SYNGR1, PABPC1, SCRN2, DNM2, HDAC1, PPIAP68, ARPP21, FLYWCH1, GLTC1, SRRM2-AS1, UVSSA, DTNB, MIR6075, CARMIL2,
BAG5, OGFOD3, GPT, NDUFS7, ITGA3, MIMS2, LINC01956, MIR3663, ZNF573, GGT6, AVPR1B, AC003009.1, DEPDC5, COL16A1, RPL3, ANHX, GRK1, VSIG10, FN3KRP, MAP3K9, CNNM4, NTAN1P2, TDRKH-AS1, COMTD1, TEDC2,
PGS1, ELANE, CRELD1, DDX60L, LMX1B-DT, MYO3A, AC084082.1, EXD1, GPR161, TEN1-CDK3, CYP27A1, RCN1, AC004637.1, CCDC169, MIR4655, ZNF839, CDR2-DT, RNA5SP243, LINC03199, FAM86LP, ENSG00000246560, AL121906.2, TXNRD2, TMEM94, LOC101927702,
PKD2, ENSG00000185960, FAM3B, LPCAT4, ENSG00000261487, KRT87P, ENSG00000262633, ENSG00000237931, ZBTB7A, PLPP7, AC114730.1, FUBP3, DPH1, PYCR1, RANGAP1, CAMTA2, ITGB2-AS1, SOWAHCP5, NDUFC1, WASH3P, SLC6A5, AC068385.1, HCG22, NRG1, ATAD2B,
PSMD2, GFUS, SEPTIN5, NEUROD1, ATG101, PIP5K1A, ATP6V0A4, RND2, COMMD5, GAS2L1P2, SIVA1, ENSG00000257137, AC010761.4, SLC25A42, STRADA, ENSG00000279811, ENSG00000279140, LOC105371559, TACC3, ATP6AP1-DT, ENSG00000251583, DNMT1, LACTB2-AS1, ENSG00000274760, SCNN1D,
ENSG00000268107, FAM131B, AC084125.3, CACNA1D, MIR3936HG, AC005224.1, AC079031.1, NEK3, MIRLET7I, AC084125.4, CACNA1F, BNIP3P11, NSUN2, ATP6V0C, RSRC1, ENSG00000279691, FHOD3, KBTBD11-AS1, SLC1A6, ZNF141, STRN4, AGBL5, ENSG00000229207, NSMAF, UCKL1,
FBXO33, C8orf76, RBM24, AC010776.2, CYP2D6, PGPEP1L, SLC24A4, ADORA2A-AS1, KLHL36, ENSG00000263154, ENSG00000273025, ABL1, ANGPTL2, MIR4635, SPRYD7, ISCA2, UGDH-AS1, ENSG00000255909, KCTD11, ENSG00000233028, SCMH1-DT, TP73, MACROH2A2, ENSG00000272524, TENT5C,
MLC1, ENSG00000226386, GATA2, ENSG00000264845, ZNF805, AIPL1, ATG9A, RELCH, GDF15, RPS2P24, ZC3HAV1, SLC68A1, C11orf21, SEZ6L, ASGR2, POMC, RRP8, GRPEL1, NRXN3, ARHGEF4, FAABTP, TFAP4, GIPC1, GALK2, ASB13,
CASKIN1, FAM110A, LOC101929073, NLRP12, AL589739.1, HPN, PEX39, INPP5A, ACTN1, ANAPC2, KHDC1, NFYC, LILRA1, ABHD12, LAMTOR1, C1QTNF12, CSNK1G2-AS1, WDR6, EPIST, ALYREF, SLC17A7, COASY, AL109976.1, ZNF768, DAB2IP,
LOC100507562, ENSG00000251378, ARHGAP25, TBC1D16, SLC51A, ENSG00000224540, FBF1, PTTG1IP, RUBCN, ZBTB17, PCM1, CS, AL590787.1, AC127496.5, FAM216A, AP000894.4, MPV17, NANP, POLR2H, ANKRD23, RPS6KA1, CHST3, RNU6-611P, FAAH2, TBC1D24,
ZGLP1, MAD2L2, SEPTIN9, FAM86KP, ENSG00000270604, CDC37, SUMO4, LGALS3BP, ZNF583, TRPA1, ALDH1L1-AS1, AL450267.1, CROCC2, ULK2, LINC01687, CFAP184, SLC9D1, HOXD11, PEX11A, MS4A8, MRPS33, RPL13P6, AC120498.6, AC084864.1, ATXN7L3,
PTRHD1, PTH1R, KLHDC4, ATP4A, ENSG00000280419, SMARCA4, ENSG00000279781, PCDHA11, PDXDC2P-NPIPB14P, ENSG00000259546, TUBGCP3, KLLN, ARHGAP40, BARX1-DT, RTBDN-AS1, SEL1L, SLC44A1, CPXCR1, ENSG00000230530, PLK1, RAD51, ENSG00000151067, WNT6, NAT10, AL645939.4,
EXTL2, SLC41A3, NPY2R, FGF14-AS2, STOML1, STX10, DKKL1, PRR14L, NOTCH3, CNTNAP4, TRAPPC12, SPMAP1, POLRMTP1, SIDT2, PDE4A, BEGAIN, CATIP-AS2, AKT1, DGKZ, SRMS, ZNF311, IFT140, GLMP, CDC34, CNTNAP5-DT,
TRAF2, RANBP3-DT, NALT1, HS3ST1, ELP2, GATA3-AS1, LY6L, CAMSAP3, MIR589, NR5A1, PPP1R13L, BCAM, TMEM105, PRKRA, USP19, RIBC2, SOHLH2, PDXP, H2BC6, CLHC1, CLIC3, ADAM8, MIR494, ZFP30, CTSB,
ADGRL1-AS1, RNU6-1007P, ENSG00000254618, C6orf141, ACTRT3, FOXB2, AC132872.2, APOBEC3A, NCLN, TYK2, DUT, MMP11, SH2D3C, RRBP1, ACAP3, VAV2, SSPOP, RECQL4, ENSG00000233951, SKP1, OVOL1, LYPD1, POLE, CAPN10, PLAC9P1,
RHOU, EIF5, AEBP2, PER1, ENSG00000230122, ENSG00000271071, HDAC10, PLEKHA8, RMC1, AC104985.1, PLXNB2, LOC105372710, PAFAH1B1, ARC, ZBP1, OBSCN, ENSG00000272459, RPL23AP5, PODN, SLC25A28, ECEL1P2, AATF, DENND1C, AC016586.1, PLXDC2,
GPC1, KEAP1, C1orf216, BOP1, PTK6, ENSG00000264589, ACTR3C, CDT1, ADD1, ZFYVE21, ING5, LRRFIP2, AL136307.1, DNAAF3, PPP1R3C, MMS19, AC121338.1, PLA2G15, NYAP1, HDGFL3, OIP5, CINP, APOLTP, STK31, ENSG00000225870,
LOC107984643, LGI4, PGLS-DT, COL18A1, CST2, POLRMT, AC008808.1, KRTAP10-2, RAI1, RGL4, AC009041.1, VILL, AL035420.3, UNKL, KCNK10, AL162713.1, MCCC1, NPTX2, MAP7, PEDS1-UBE2V1, PAK5, ATAD2, MMP23B, LOC105374655, MAEA,
EHMT2, PSMG2, LTBP3, SH3GLB2, DYRK3, LSP1, CCDC18, AC015813.4, CCDC142, NFIB-AS1, STK11IP, MRPL13, INF2, AL590822.1, MADCAM1, VPS9D1, FAAP20, CNGA1, OSGIN1, PRMT1, PRKG2, UBXN4, SLC35E4, CRTAP, TWSG1,
RCAN2, ENSG00000254013, ARFGAP1, EPCAM, TMEM69, AC027601.4, ENSG00000274836, ENSG00000263063, SLC12A4, FAM193B, GPR107, AC005606.2, TUT4, AC122719.2, RBPJ, MISP3, ENSG00000272772, STC2, FAM234A, BAG6, DGLUCY, ENSG00000273171, ENSG00000260910, RPUSD1, DCPS,
FNDC3A, PRMT2, ENSG00000259086, ARIH2, KCNS2, LUC7L3, HOXB-AS3, ENSG00000237669, NPRL2, CC2D2B, DCAF12, SDF4, GNB4, FLRT2-AS1, NOL7, KLHL20, LOC124900343, GOLGA7B-DT, ENSG00000234350, CBX8, SELENOI, LIN52, EFNA1, TAF6L, LAMTOR2,
NEURL3, SAMD11, PSMC3, SULT2B1, ENSG00000260382, NDUFS8, SNHG33, RIN1, SLC25A22, LRRC45, STX1A, SSBP3, RNF14P3, ACAN, MAP3K3, CLSTN1, CPLX2, UNC5A, NAA38, ENSG00000246448, DAPP1, ENSG00000203441, TRIM35, PPP1R16B, ENSG00000227203,
JOSD2, ENSG00000272894, TSPEAR-AS1, AF111169.1, OAZ1, AL020996.1, ENSG00000182109, AL117332.1, ECSIT, TJP1, ENSG00000244649, KRT5, ENSG00000221562, PTPRA, ACP4, CDR2, AIMP2, ARL8B, FZD6, ENSG00000230994, ENSG00000228829, TMED1, EOLA1, SLC25A6P1, ENSG00000224277,
EDC3, CBFA2T3, BCL9, AJ239328.1, VASH2, SHKBP1, LINC02955, NRL, LOC105371022, SNAP29, CYP26A1, MIR6792, LDLRAP1, PDE8A, RUSF1-DT, ITGB4, NTMT1, CACNA2D3, TACO1, MBD3L1, KIF11, AC092117.1, TM2D2, ORAI3, CMKLR1,
FLII, KCNC3, ENSG00000274977, PPFIA3, NRIP3, TJP3, HELZ, INPP5K, ZNF513, WDR97, ENSG00000242001, DYNLL1, LAMA5, OXA1L, NPC1, ENSG00000227080, RIPOR1, ATP6AP1, PLEC, ZBTB2, FRMD6, SRPRB, PACRGL, SSTR5-AS1, KF456478.1,
ENSG00000250105, TRIM50, ABCA2, LINC02691, ENSG00000273674, AHI1, PLA2G6, RNF227, ENSG00000225969, MIB2, ZNF3, CENPA, PTPN11, NUDT17, KMT2A, ESR2, SFXN5, VPS51P1, PRELID3A, MED15, CAMKK1, EPS8L2, CAPN1-AS1, NSMCE2, PCMTD2,
RNU5E-6P, SLC38A1, BSG, NTNG1, LOC124906892, TICAM1, PIMREG, ENSG00000273084, PARD3, BTBD19, CRLF3, PDZD7, IFT43, LOC124900275, ENSG00000260340, LINC01551, KBTBD11, POLR2J4, GORASP2, AL360181.1, SPATS2, RBAKDN, MOB2, ENSG00000273720, DNAAF5,
ENSG00000228798, LTBR, ENSG00000255507, BRWD1, EIF2B5, PICART1, AGPAT3, LMTK1, KIF16B, ENSG00000280916, TENT4B, ARHGEF40, CD248, ZFTRAF1, SDC2, NEIL1, ZCCHC2, COL27A1, ENSG00000064489, CD24, ENSG00000277357, LGMN, LINC01271, ARPC5, COL7A1,
C8orf44, ENSG00000229582, AC026471.1, ENSG00000271181, RAPGEF3, MYCBPAP, ENSG00000229358, SMAP2, SBF1, DVL3, PLEKHO1, ANO10, KIFC3, HYAL3, AF067845.4, FAM43A, ENSG00000242520, C19orf38, ADAP1, MACROD1, CELF6, REPIN1-AS1, LRFN3, CCDC88B, STK4-DT,
SMAD7, EVX1, ID2, LRRC37A7P, STEAP1, COX4I1, PHOX2A, AC008403.3, ALG2, ENSG00000249996, INPPL1, ENSG00000281359, FAR2P2, ZNF419, SLC22A4, SLC4A11, NMNAT3, MIR1915HG, MATCAP1, ILF3, NPR3, PRSS42P, RALGDS, HGS, RHOC,
CDC14B, LINC02204, AC004461.2, MRPS16, NDUFAF3, GPR39, NR1H2, TH, INSL3, GFAP, AL611929.1, NOSIP, SH3RF3, DGCR6L, ENSG00000267640, TPM2, LIMS1, EFEMP2, ZNF281, BPHL, SLC67A2, ENSG00000244065, ANKRD10, PSEN1, EMX1,
ENSG00000270889, PRSS22, SMO, TBKBP1, GRAMD1A, ENSG00000255182, AL121829.2, ZNF615, AC087623.1, CREB3L4, GSKIP, LINC01750, FASN, TESK1, FGFR1, LOC105373352, RTN4RL1, ENSG00000237938, PARP9, MDGA1, B9D1, CARD9, VDR, DISP3, AC008764.6,
TKTL2, DPAGT1, RHOG, ENSG00000226853, RNU4-82P, PFN3, LINC02506, INTS9, CNN2, ENSG00000231588, AC004156.1, MYO18B, LY6G5C, ZNF25, AC009988.1, TBC1D5, RNPEPL1, LAMB2, USF2, ENSG00000236540, ZSWIM3, BANP, C20orf204, RNA5SP532, EME2,
LYSET, ASCC2, CTSF, SIGIRR, EFCAB13, TPTE2-AS1, VWA3B, ENSG00000267395, ENSG00000228404, PARAIL, LINC01342, HEMK1, SYMPK, CHST8, ADSS1, PIPOX, ANO4, AMH, ENSG00000258777, MIR4540, NEU4, UBE2D3, CHERP, PLCXD1, CXCR4,
ENSG00000227775, ACE, CCNL2, ENSG00000279073, ENSG00000240652, RAPGEF1, CACNA2D4, CACNA1B-AS2, PICK1, CACNG1, AC020978.4, SRRM2, ZFAND2A-DT, SLC49A3, TMED5, AC009133.3, FBLN2, TNFRSF12A, COL6A1, DGKQ, IRGM, ABTB1, ADM, SEH1L, ENSG00000228201,
LRRC41, PFKFB3, AL589923.1, LINC02231, PC, NSD3, RTN2, TPM1, CIC, CUL7, RPP38-DT, MAMDC4, ANKRD20A3P, PRSS3, HDAC5, EIF4G2, TCP11L2, GOLGA1, ECHDC2, TMEM259, ATP2C2, LINC02777, STK17B, RRS1-DT, MAD1L1,
DPP7, CLSTN2, TAF7, DDR1, ENSG00000277572, RNF213, GFRA2, MCF2L, AC018552.3, SEC61B, OXA1L-DT, GHSR, FMNL1, ENSG00000213964, GNMT, ACYP2, MVD, BTG1, TIAL1, RN7SKP22, FUS, SLC35B3, ADAMTS10, OCM2, SYNPO2L,
ENSG00000236643, AC011005.4, SCARNA13, PYCARD, CDK3, KCNG1, NAB2
